Gene set: regulation of protein phosphorylation (GO:0001932)
Species: Danio rerio
Database: FishEnrichr library GO Biological Process 2018
Set type: genes annotated to a Gene Ontology biological process

Genes (51):
wnt11, brd4, bmp5, alk, lmtk2, vegfbb, LOC100329520, insra, bmp4, cdk5rap1, musk, vegfab, LOC101885590, vegfaa, camk2n1a, pgfb, bmp3, bmp16, igf1rb, brat1, ltk, ppp2r5eb, ror1, adcy5, impact,
gdf6b, prkn, bmp10, tgfb5, admp, hgfa, gdf6a, insrb, gdf10a, ppp2r5ea, ror2, ppp2r5b, igf1ra, camk2n2b, inhbab, gdf10b, ppp2r5d, rack1, bmp8a, ros1, inhbaa, bmp15, pak1, ppp2r5a, vegfba,
fmr1
